Organism: Caenorhabditis elegans
Source: Alliance of Genome Resources curated wild-type expression

Genes expressed here (59):
- F09G2.8 (putative phospholipase D F09G2.8): (Nematoda Life Stage, in situ reporter) PMID:15338614
- grl-27 (Ground-like domain-containing protein): (Nematoda Life Stage, in situ reporter) PMID:15338614
- mir-52 (ncRNA): (Nematoda Life Stage, in situ reporter) PMID:20421599
- pqn-73 (Prion-like-(Q/N-rich)-domain-bearing protein): (Nematoda Life Stage, in situ reporter) PMID:25611510
- clh-6 (Chloride channel protein): (Nematoda Life Stage, in situ reporter) PMID:15338614
- grl-21 (Ground-like domain-containing protein): (Nematoda Life Stage, in situ reporter) PMID:15338614
- nck-1 (NCK (Non-Catalytic region of tyrosine Kinase) adaptor protein family): (Nematoda Life Stage, in situ reporter) PMID:15338614
- selt-1.1 (Thioredoxin reductase-like selenoprotein T homolog selt-1.1): (all stages Ce, in situ reporter) PMID:28347729
- toh-1 (Zinc metalloproteinase nas-26): (Nematoda Life Stage, in situ reporter) PMID:20109220
- T03F6.3 (Glucosamine-6-phosphate deaminase): (Nematoda Life Stage, in situ reporter) PMID:15338614
- cdk-12 (Cyclin-dependent kinase 12): (Nematoda Life Stage, in situ reporter) PMID:15338614
- sox-2 (HMG box domain-containing protein;Transcription factor sox-2): (Nematoda Life Stage, in situ reporter) PMID:26341465; (Nematoda Life Stage, RNA in situ) PMID:26153233
- gana-1 (Alpha-galactosidase): (Nematoda Life Stage, in situ reporter) PMID:15338614
- K05B2.2 (RAB6-interacting golgin;Ras-associating domain-containing protein): (Nematoda Life Stage, in situ reporter) PMID:24098140
- marg-1: (adult Ce, in situ reporter) PMID:25480452
- magu-1 (MAGUK family): (Nematoda Life Stage, in situ reporter) PMID:24098140
- pdf-2 (Pigment dispersing factor homolog pdf-2): (Nematoda Life Stage, in situ reporter) PMID:19686386
- C25E10.12 (UPF0046 protein C25E10.12): (Nematoda Life Stage, in situ reporter) PMID:15338614
- bus-18 (Lysophosphatidylinositol acyltransferase 10): (Nematoda Life Stage, in situ reporter) PMID:19035336
- grl-13 (Ground-like domain-containing protein): (Nematoda Life Stage, in situ reporter) PMID:15338614
- lbp-5 (Fatty acid-binding protein homolog 5): (Nematoda Life Stage, in situ reporter) PMID:15338614
- nas-37 (Zinc metalloproteinase nas-37): (Nematoda Life Stage, in situ reporter) PMID:15539494
- grl-14 (Ground-like domain-containing protein): (Nematoda Life Stage, in situ reporter) PMID:15338614
- igcm-3 (Ig-like domain-containing protein): (Nematoda Life Stage, in situ reporter) PMID:19341471
- mir-51 (ncRNA): (Nematoda Life Stage, in situ reporter) PMID:20421599
- pezo-1 (Piezo-type mechanosensitive ion channel component 1): (Nematoda Life Stage, in situ reporter) PMID:35100363
- snb-1 (Synaptobrevin-1): (Nematoda Life Stage, in situ reporter) PMID:15338614
- mir-53 (ncRNA): (Nematoda Life Stage, in situ reporter) PMID:20421599
- apl-1 (Amyloid-beta-like protein): (Nematoda Life Stage, in situ reporter) PMID:20862215
- hosl-1 (Hormone-sensitive lipase): (Nematoda Life Stage, in situ reporter) PMID:15338614
- ephx-1 (SH2 domain-containing protein): (Nematoda Life Stage, in situ reporter) PMID:15338614
- nas-7 (Zinc metalloproteinase nas-7): (Nematoda Life Stage, in situ reporter) PMID:20109220
- bath-15 (BTB and MATH domain-containing protein 15;BTB domain-containing protein): (Nematoda Life Stage, in situ reporter) PMID:15338614
- mct-6 (Major facilitator superfamily (MFS) profile domain-containing protein): (Nematoda Life Stage, in situ reporter) PMID:15338614
- lin-13 (Zinc finger protein lin-13): (Nematoda Life Stage, in situ reporter) PMID:15338614
- egl-19 (Voltage-dependent L-type calcium channel subunit alpha): (Nematoda Life Stage, in situ reporter) PMID:15338614
- spsb-1 (B30.2/SPRY domain-containing protein;SPRY domain-containing SOCS box protein 1;SPRY domain-containing SOCS box protein 4): (Nematoda Life Stage, in situ reporter) PMID:24098140
- pnc-1 (nicotinamidase): (Nematoda Life Stage, in situ reporter) PMID:24753121
- F53E4.1 (Kelch domain-containing protein 10;Kelch domain-containing protein 3): (Nematoda Life Stage, in situ reporter) PMID:15338614
- cyld-1 (ubiquitinyl hydrolase 1): (Nematoda Life Stage, in situ reporter) PMID:24098140
- igcm-1 (B-cell receptor CD22-like): (Nematoda Life Stage, in situ reporter) PMID:19341471
- nas-1 (Zinc metalloproteinase nas-1): (Nematoda Life Stage, in situ reporter) PMID:20109220
- dlg-1 (Disks large homolog 1): (1.5-fold embryo Ce, RNA in situ) PMID:28539408; (comma embryo Ce, in situ reporter) PMID:28539408; 5 more
- grl-17 (Ground-like domain-containing protein): (Nematoda Life Stage, in situ reporter) PMID:15338614
- M176.4 (lysoplasmalogenase): (Nematoda Life Stage, in situ reporter) PMID:21611156; (Nematoda Life Stage, in situ reporter) PMID:15338614
- snx-1 (PX domain-containing protein): (Nematoda Life Stage, in situ reporter) PMID:15338614
- dve-1 (Homeobox protein dve-1): (Nematoda Life Stage, in situ reporter) PMID:15338614
- ajm-1 (Apical junction molecule;Apical junction molecule ajm-1): (Nematoda Life Stage, in situ reporter) PMID:25009149
- wrk-1 (Ig-like domain-containing protein): (Nematoda Life Stage, in situ reporter) PMID:19341471
- nas-25 (Zinc metalloproteinase nas-25): (Nematoda Life Stage, in situ reporter) PMID:20109220
- nemp-1 (Nuclear envelope integral membrane protein): (Nematoda Life Stage, in situ reporter) PMID:24098140
- ten-1 (EGF-like domain-containing protein;Teneurin-1;Tox-GHH domain-containing protein): (Nematoda Life Stage, in situ reporter) PMID:15936327
- set-1 (Histone-lysine N-methyltransferase set-1;SET domain-containing protein): (Nematoda Life Stage, in situ reporter) PMID:15338614
- tag-290 (BPTI/Kunitz inhibitor domain-containing protein): (Nematoda Life Stage, in situ reporter) PMID:15338614
- ipla-1 (Intracellular phospholipase A1): (Nematoda Life Stage, in situ reporter) PMID:15338614
- grl-1 (Ground-like domain-containing protein): (Nematoda Life Stage, in situ reporter) PMID:15338614
- pha-4 (Defective pharyngeal development protein 4): (Nematoda Life Stage, immunohistochemistry) PMID:9649499
- ddr-2 (Discoidin domain-containing receptor tyrosine kinase B): (Nematoda Life Stage, in situ reporter) PMID:15338614
- srp-1 (Serpin domain-containing protein): (Nematoda Life Stage, in situ reporter) PMID:15338614; (Nematoda Life Stage, in situ reporter) PMID:21611156

Further genes annotated to more specific terms (14):
cdh-3 efn-2 grd-5 grl-26 grl-4 inx-11 inx-12 inx-3 inx-5 inx-9 let-23 ttr-33 unc-9 wrt-10

Structure: arcade cell
Interfacial (hypodermal) cells which connect the hypodermal epithelium of the lips to the pharyngeal epithelium, firmly binding the inner tissue (the pharynx) to the outer bodywall (the hypodermis).
Identifier: WBbt:0005793
Parent terms: is a interfacial epithelial cell
Child terms with annotated genes: anterior arcade cell (14); posterior arcade cell (13)
